# Intrathymic fibroblast(Fb1), Thymus

Organism: Homo sapiens
Source: CellMarker 2.0
Tissue: Thymus
Condition: normal

Marker genes (3):
- ALDH1A2 (aldehyde dehydrogenase 1 family member A2): experiment (PMID 34659232)
- GDF10 (growth differentiation factor 10): experiment (PMID 34659232)
- COLEC11 (collectin subfamily member 11): experiment (PMID 34659232)

Papers: Novel Combination of Surface Markers for the Reliable and Comprehensive Identification of Human Thymic Epithelial Cells by Flow Cytometry: Quantitation and Transcriptional Characterization of Thymic Stroma in a Pediatric Cohort. Frontiers in immunology 2021 (PMID 34659232)
